Organism: Homo sapiens
Source: MSigDB 2026.2.Hs, GO biological process

Members (20):
CTNNB1, CX3CL1, CX3CR1, DCT, DISC1, DRD2, FZD3, KDM1A, LRRK2, MIR137, NF1, NOTCH1, PTN, SIX3, SMARCD3, TAFA1, TGFB1, VEGFA, WDR62, ZNF335

Set: GOBP_REGULATION_OF_NEUROBLAST_PROLIFERATION
regulation of neuroblast proliferation
Exact source: GO:1902692
